GO term: response to sterol depletion
Species: Canis lupus familiaris
Database: Gene Ontology annotations
Description: Any process that results in a change in state or activity of a cell or an organism (in terms of movement, secretion, enzyme production, gene expression, etc.) as a result of a stimulus indicating deprivation of sterols. Sterols are a group of steroids characterized by the presence of one or more hydroxyl groups and a hydrocarbon side-chain in the molecule.
Identifier: GO:0006991
Synonyms: sterol depletion response
Parent terms: is a response to stress
Child terms with annotated genes: cellular response to sterol depletion (6)
Aspect: biological process
Evidence codes: IEA electronic annotation

Genes annotated directly (1):
- PIP4P1 (phosphatidylinositol-4,5-bisphosphate 4-phosphatase 1): involved in, IEA

Further genes annotated to more specific terms (6):
ARHGEF10L, ERLIN1, ERLIN2, INSIG1, INSIG2, SCAP
